GO term: hypothalamus gonadotrophin-releasing hormone neuron development
Species: Rattus norvegicus
Database: Gene Ontology annotations
Description: The process whose specific outcome is the progression of a hypothalamus gonadotrophin-releasing hormone neuron over time, from initial commitment of its fate, to the fully functional differentiated cell.
Identifier: GO:0021888
Parent terms: is a forebrain neuron development; part of hypothalamus gonadotrophin-releasing hormone neuron differentiation
Child terms with annotated genes: gonadotrophin-releasing hormone neuronal migration to the hypothalamus (7)
Aspect: biological process
Evidence codes: ISO sequence orthology

Genes annotated directly (2):
- Nhlh2 (nescient helix loop helix 2): acts upstream of or within positive effect, ISO
- Ubb (ubiquitin B): acts upstream of or within, ISO

Further genes annotated to more specific terms (7):
- Nrp1 (neuropilin 1)
- Sema3a (semaphorin 3A)
- Plxna3 (plexin A3)
- Sema3e (semaphorin 3E)
- Plxna1 (plexin A1)
- Nrp2 (neuropilin 2)
- Ndnf (neuron-derived neurotrophic factor)
